charybdotoxin
Homo sapiens, Harmonizome dataset Guide to Pharmacology Chemical Ligands of Receptors

Link: http://www.guidetopharmacology.org/GRAC/LigandDisplayForward?ligandId=2328
Set type: ligand (chemical)
Association: receptor-ligand (chemical) associations by expert curation
Measurement: association by literature curation

Genes (9):
KCNA10, KCNA2, KCNA3, KCNA6, KCNMA1, KCNN4, KCNT1, KCNT2, KCNU1
